Organism: Homo sapiens
Source: Gene Ontology annotations
Aspect: biological process
Evidence codes: IDA direct assay; IEA electronic annotation; IMP mutant phenotype; ISS sequence or structural similarity

Genes annotated directly (19):
- SOX4 (SRY-box transcription factor 4): involved in, IDA PMID:26291311
- SOSTDC1 (sclerostin domain containing 1): involved in, IDA PMID:15020244
- SOX9 (SRY-box transcription factor 9): involved in, ISS
- TBX3 (T-box transcription factor 3): involved in, IDA PMID:12032820
- DDIT3 (DNA damage inducible transcript 3): involved in, IEA
- ID3 (inhibitor of DNA binding 3): involved in, IEA
- TGFB1 (transforming growth factor beta 1): involved in, IDA PMID:9770491
- TMEM182 (transmembrane protein 182): involved in, ISS; IEA
- MSTN (myostatin): involved in, IDA PMID:19357233
- SRA1 (steroid receptor RNA activator 1): involved in, IMP PMID:20855289
- DLL1 (delta like canonical Notch ligand 1): involved in, ISS; IEA
- ZFHX3 (zinc finger homeobox 3): involved in, IDA PMID:11312261
- SOX8 (SRY-box transcription factor 8): involved in, ISS
- EID2B (EP300 interacting inhibitor of differentiation 2B): involved in, IDA PMID:15970276
- BMP4 (bone morphogenetic protein 4): acts upstream of or within, IDA PMID:14749725
- NOTCH1 (notch receptor 1): involved in, IMP PMID:10713164
- CSRP3 (cysteine and glycine rich protein 3): acts upstream of or within, IDA PMID:24860983
- ANKRD2 (ankyrin repeat domain 2): involved in, IMP PMID:21737686; IEA
- PPARD (peroxisome proliferator activated receptor delta): involved in, IEA

Further genes annotated to more specific terms (1):
- PRICKLE1 (prickle planar cell polarity protein 1)

GO term: negative regulation of myoblast differentiation
Any process that stops, prevents, or reduces the frequency, rate or extent of myoblast differentiation. A myoblast is a mononucleate cell type that, by fusion with other myoblasts, gives rise to the myotubes that eventually develop into skeletal muscle fibers.
Identifier: GO:0045662
Synonyms: down regulation of myoblast differentiation; down-regulation of myoblast differentiation; downregulation of myoblast differentiation
Parent terms: is a negative regulation of cell differentiation; is a regulation of myoblast differentiation
Regulates: negatively regulates myoblast differentiation
Child terms with annotated genes: negative regulation of cardiac muscle cell myoblast differentiation (1)
